GO term: phosphatidylinositol-3,4,5-trisphosphate 5-phosphatase activity
Species: Drosophila melanogaster
Database: Gene Ontology annotations
Description: 1,2-diacyl-sn-glycero-3-phospho-(1D-myo-inositol-3,4,5-trisphosphate) + H2O = 1,2-diacyl-sn-glycero-3-phospho-(1D-myo-inositol-3,4-bisphosphate) + phosphate.
Identifier: GO:0034485
Parent terms: is a phosphatidylinositol trisphosphate phosphatase activity; is a phosphatidylinositol phosphate 5-phosphatase activity
Aspect: molecular function
Evidence codes: IBA biological aspect of ancestor

Genes annotated directly (2):
- CG6805 (uncharacterized protein): enables, IBA
- CG9784 (uncharacterized protein): enables, IBA
